TG(18:4(6Z,9Z,12Z,15Z)/18:3(9Z,12Z,15Z)/20:4(8Z,11Z,14Z,17Z))
Homo sapiens, Harmonizome dataset HMDB Metabolites of Enzymes

Link: http://www.hmdb.ca/metabolites/HMDB55496
Set type: metabolite
Association: protein-metabolite associations by manual literature curation
Measurement: association by literature curation

Genes (34):
- APOA1 (apolipoprotein A1)
- APOA4 (apolipoprotein A4)
- APOA5 (apolipoprotein A5)
- APOB (apolipoprotein B)
- APOC3 (apolipoprotein C3)
- APOE (apolipoprotein E)
- CD36 (CD36 molecule (CD36 blood group))
- CEL (carboxyl ester lipase)
- CES1 (carboxylesterase 1)
- CETP (cholesteryl ester transfer protein)
- CPT1A (carnitine palmitoyltransferase 1A)
- CPT1B (carnitine palmitoyltransferase 1B)
- CPT2 (carnitine palmitoyltransferase 2)
- DGAT1 (diacylglycerol O-acyltransferase 1)
- DGAT2 (diacylglycerol O-acyltransferase 2)
- LIPA (lipase A, lysosomal acid type)
- LIPC (lipase C, hepatic type)
- LIPE (lipase E, hormone sensitive type)
- LIPF (lipase F, gastric type)
- LIPG (lipase G, endothelial type)
- LPL (lipoprotein lipase)
- MGLL (monoglyceride lipase)
- MOGAT1 (monoacylglycerol O-acyltransferase 1)
- MOGAT2 (monoacylglycerol O-acyltransferase 2)
- MOGAT3 (monoacylglycerol O-acyltransferase 3)
- MTTP (microsomal triglyceride transfer protein)
- P4HB (prolyl 4-hydroxylase subunit beta)
- PLB1 (phospholipase B1)
- PNLIP (pancreatic lipase)
- PNLIPRP1 (pancreatic lipase related protein 1)
- PNLIPRP2 (pancreatic lipase related protein 2 (gene/pseudogene))
- PNPLA3 (patatin like domain 3, 1-acylglycerol-3-phosphate O-acyltransferase)
- PNPLA4 (patatin like domain 4, phospholipase and triacylglycerol lipase)
- SLC27A1 (solute carrier family 27 member 1)
